Heat Stroke
Homo sapiens, Enrichr library DisGeNET

Set type: genes associated with a disease
Resource: https://www.disgenet.org

Genes (17):
- ALPL (alkaline phosphatase, biomineralization associated)
- CD34 (CD34 molecule)
- FOS (Fos proto-oncogene, AP-1 transcription factor subunit)
- IL10 (interleukin 10)
- IL11RA (interleukin 11 receptor subunit alpha)
- IL1A (interleukin 1 alpha)
- IL1B (interleukin 1 beta)
- IL6 (interleukin 6)
- IL6R (interleukin 6 receptor)
- JUN (Jun proto-oncogene, AP-1 transcription factor subunit)
- NFKB1 (nuclear factor kappa B subunit 1)
- NFKB2 (nuclear factor kappa B subunit 2)
- PROC (protein C, inactivator of coagulation factors Va and VIIIa)
- REL (REL proto-oncogene, NF-kB subunit)
- RELA (RELA proto-oncogene, NF-kB subunit)
- RELB (RELB proto-oncogene, NF-kB subunit)
- TNF (tumor necrosis factor)
